Organism: Xenopus tropicalis
Source: Gene Ontology annotations
Aspect: biological process
Evidence codes: IMP mutant phenotype

Genes annotated directly (3):
- fzd8 (frizzled class receptor 8): acts upstream of or within, IMP PMID:17112317
- nodal1 (nodal homolog 1): acts upstream of or within, IMP PMID:17112317
- acbd6 (acyl-CoA binding domain containing 6): acts upstream of or within, IMP PMID:17112317

GO term: involution involved in gastrulation with mouth forming second
The inturning of an epithelial sheet over the basal surface of an outer layer involved in deuterostomic gastrulation.
Identifier: GO:0055110
Parent terms: is a embryonic morphogenesis; is a morphogenesis of an epithelial fold; part of gastrulation with mouth forming second
